Curated gene-disease associations, DisGeNET
Organism: Homo sapiens

Leukocyte Disorders: ITGB2, PLG
Leukocyte adhesion deficiency type 1: ITGB2, FERMT3
Leukocyte inclusion bodies: MYH9
Leukocyte-Adhesion Deficiency Syndrome: ITGB2
Leukodystrophy, Demyelinating, Adult-Onset, Autosomal Dominant: LMNB1
Leukodystrophy, Dysmyelinating, And Spastic Paraparesis With Or Without Dystonia: FA2H
Leukodystrophy, Dysmyelinating, with Oligodontia: POLR3A
Leukodystrophy, Hypomyelinating, 2: GJC2
Leukodystrophy, Hypomyelinating, 4: HSPD1
Leukodystrophy, Hypomyelinating, 6: TUBB4A
Leukodystrophy, Hypomyelinating, with Hypodontia and Hypogonadotropic Hypogonadism: POLR3A, POLR3B, POLR1C
Leukodystrophy, Metachromatic: ARSA
Leukodystrophy, hypomyelinating: EPRS1
Leukoencephalopathy With Metaphyseal Chondrodysplasia: AIFM1
Leukoencephalopathy with Brainstem and Spinal Cord Involvement and Lactate Elevation: DARS2
Leukoencephalopathy with mild cerebellar ataxia and white matter edema: CLCN2
Leukoencephalopathy, Cystic, Without Megalencephaly: RNASET2, NDUFA2
Leukokeratosis: CTTN
Leukokeratosis, Hereditary Mucosal: KRT4, KRT13
Leukoplakia: CTTN
Leukoplakia, Oral: PTGS2, RHBDF2
Leukostasis: ICAM1, PPARG, HMGB1
Leukotriene C4 Synthase Deficiency: LTC4S
Leydig Cell Hypoplasia: LHCGR
Leydig Cell Hypoplasia, Type II: LHCGR
Leydig Cell Tumor: LHCGR, LHB, PRL
Leydig cell agenesis: LHCGR
Lhermitte-Duclos disease: PTEN, FGFR2
Li-Fraumeni Syndrome 2: CHEK2
Lichen planus follicularis: PPARG, HLA-DRA
Lichenoid Eruptions: IL6, CXCL8
Ligneous conjunctivitis: PLG
Limb-girdle muscular dystrophy type 2A: CAPN3
Limb-girdle muscular dystrophy type 2F: SGCD
Limb-girdle muscular dystrophy type 2H: TRIM32
Limb-girdle muscular dystrophy, type 2E: SGCB
Limbic encephalitis with leucine-rich glioma-inactivated 1 antibodies: HLA-DQB1, HLA-DRB1
Limit-Setting Sleep Disorder: RAI1
Linear Scleroderma: CSF3, LMNA, TNF
Linear Verrucous Epidermal Nevus: HRAS, KRAS, NRAS
